Set: failure of heart looping
Species: Mus musculus (genes given as human orthologs)
Database: Harmonizome dataset MPO Gene-Phenotype Associations
Description: failure of the primitive heart tube to loop asymmetrically during early development (Mammalian Phenotype Ontology, MP_0004251)
Link: http://www.informatics.jax.org/searches/Phat.cgi?id=MP:0004251
Set type: phenotype
Association: gene-phenotype associations from phenotyping studies of knockout mice
Measurement: association by various assays depending on phenotype

Genes (38):
ALDH1A2, BCOR, CCM2, DDX11, DISP1, ENG, EPHB4, FGFR1, FOXH1, FURIN, GTF2I, GTF2IRD1, HAND1, HIRA, ISL1, KDM6A, MAPK7, MED12, MEF2C, MIB1, NCSTN, NKX2-5, PAXIP1, POFUT1, RBL2,
RDH10, RERE, SMAD5, SMG1, TBX20, TBX3, TBX5, TBXT, TGFB2, TMED2, TNNT2, USP9X, WASF2
